Relations of Homo sapiens HIPK3 in curated interaction databases, through Pathway Commons

HIPK3 interacts with AR (HPRD) [PMID 9725910]; ARRB2 (BIND/IntAct/BioGRID/HPRD) [PMID 15231748]; C1QA (BIND/IntAct/BioGRID/HPRD) [PMID 15231748]; CREB1 (IntAct/BioGRID) [PMID 20936779]; CREBBP (BioGRID) [PMID 28680062]; CRYBG1 (BIND) [PMID 15231748]; DAXX (HPRD) [PMID 11034606]; FADD (BioGRID/HPRD) [PMID 11034606]; FAS (BioGRID/HPRD) [PMID 11034606]; FLNC (BIND/HPRD) [PMID 15231748]; GLUL (IntAct/BioGRID) [PMID 20936779]; GORASP1 (IntAct/BioGRID/HPRD) [PMID 15231748]; GRB2 (IntAct/BioGRID) [PMID 20936779]; HEYL (BIND/IntAct/BioGRID/HPRD) [PMID 15231748]; HNRNPA1 (BioGRID) [PMID 16000324]; HNRNPA2B1 (BioGRID) [PMID 16000324]; HNRNPH1 (BioGRID) [PMID 16000324]; HNRNPL (BioGRID) [PMID 28611215]; LIMD1 (BIND/IntAct/BioGRID/HPRD) [PMID 15231748]; LIMK2 (BIND/IntAct/BioGRID/HPRD) [PMID 15231748]; LIMS2 (IntAct/BioGRID/HPRD) [PMID 15231748]; MBD1 (BIND/HPRD) [PMID 15231748]; MTMR4 (IntAct/BioGRID/HPRD) [PMID 15231748]; NR2F2 (IntAct/BioGRID/HPRD) [PMID 15231748]; PCGF3 (BioGRID) [PMID 36736316].
HIPK3 interacts with RGS3 (BIND/HPRD) [PMID 15231748]; SIAH1 (IntAct/BioGRID/HPRD) [PMID 15231748]; SIAH2 (IntAct/BioGRID/HPRD) [PMID 15231748]; SKIL (HPRD) [PMID 15231748]; SNIP1 (HPRD) [PMID 15231748]; SRSF1 (BioGRID) [PMID 16000324]; SRSF5 (BioGRID) [PMID 16000324]; SUMO1 (BioGRID/HPRD) [PMID 10961991]; TGFB1I1 (BIND/IntAct/BioGRID/HPRD) [PMID 15231748]; TOX4 (IntAct/BioGRID/HPRD) [PMID 15231748]; TP53 (IntAct/BioGRID) [PMID 10961991, 23602568]; TP73 (BioGRID) [PMID 10961991]; TRA2B (BioGRID) [PMID 16000324]; TRIM25 (BioGRID) [PMID 29117863]; UBE2I (IntAct/BioGRID) [PMID 20936779]; VIRMA (BioGRID) [PMID 29507755]; ZNF107 (IntAct/BioGRID/HPRD) [PMID 15231748]; ZYX (IntAct/BioGRID/HPRD) [PMID 15231748].